Transcription factor: HNF4G (hepatocyte nuclear factor 4 gamma)
Species: Homo sapiens
Database: ChEA3 tissue library, fibroblast
Content: genes co-expressed with the factor in samples of this tissue

Co-expressed genes (300):
RHBG, ZBP1, MTHFR, PRG2, RP11-820K3.3, L3MBTL4, MTCO1P53, UPB1, HES2, MTND2P24, CCNP, EEF1DP3, LAX1, RP11-1109M24.13, CD38, NICN1, POLR3K, APEX2, UROS, PNISR, NPAP1P2, LAG3, NAP1L6P, SYT17, MAGEA10,
LAMC3, ZNF587B, SLC9A4, SLC25A41, UNGP1, AC113404.1, RP4-796I17.5, PRKCZ, BIVM, GSDMA, ZNF101, TBC1D20, RP11-574E24.3, DOCK8-AS1, HEATR4, FYB2, BTNL9, LILRA2, GALNT9, NEDD8-MDP1, KCNT1, WDR59, EFCAB5, SLC37A3, DNAAF10,
MED15P9, CLDN19, VAX1, OR10V3P, RADIL, GIMAP2, RSU1P2, GEMIN6, COQ4, PSMB7, OLA1P2, POLR2M, ARHGAP42P4, CTD-2528L19.3, SVOP, SLAMF6, PCDH11Y, DGCR8, PDHX, TMEM116, ZNF577, PEX16, ZNF670-ZNF695, ZNF704, PHF12,
RP11-542C16.2, HGSNAT, NMNAT1, FHIP2A, CCDC30, PTK6, ANOS2P, SLC19A4P, ADGRF2P, ZNF575, RP11-209M4.1, TBX19, KLB, PADI4, RP1-217P22.2, FBXO46, AGPAT4, RP11-331G2.6, CLNK, ANG, STEEP1, TMC7, NIBAN3, BRCA1, KCNAB3,
SPMIP8, RP11-58E21.1, MYL10, RUSC1, C19orf25, SERBP1P1, KREMEN1, FANCE, ICAM2, APOBEC3A, SUN3, LRTM2, GPR65, F8A1, TESC, CASQ1, CNGA1, GOLGA8B, PLA2G6, PCDHA9, EIF1AD, TMPRSS2, MGC2752, CCZ1B, MAST1,
C19orf47, SLC35G5, RPSAP36, CRYGS, DHFR2, RP11-428G5.7, ACACB, TOX3, HSPD1P6, NUDT6, CCDC158, MIA2, DNAH17, KCNG4, ERICH3, PALM, GOLGA6L22, WDR73, MRPL48, TAC4, SLC3A1, BICRA, PLA2G4E, CATSPERB, ATP6V0D2,
TMPRSS11BNL, PLEKHG3, IQANK1, CEP135, NUFIP1, CPAMD8, RP11-809N15.3, SPG7, SH2D3A, NFATC2IP, MALSU1, OR7E94P, DENND4C, KCTD19, ACSBG1, CCDC122, STX8, AD000671.6, LRRC25, EXO5, WDR7, PLA2G2C, DRAXIN, IL40, AARD,
USHBP1, MYO18A, VMAC, KIAA1614, ZNF583, RP11-791G16.2, ARHGAP42P5, MC2R, SHISAL2A, NLRP8, SLC4A5, CDC20B, LRRC36, SSX5, ATP2B2, MAK, AMD1P4, ZNF257, ADGRD2, CTD-2192J16.17, CTB-1048E9.7, WDR17, AC010886.2, RBM3, ATP5MF,
FCRL1, RPS3AP40, ATP6V0A2, RP5-1198O20.5, SPACA9, CEACAM8, FHIT, RP11-570L14.1, LUC7L, SLA2, KLF5, OCLN, TMEM145, UBE2L5, CEP89, BCAM, NME6, ZBTB3, RP13-130D24.1, SRL, HMGB1P8, GMFG, RP11-1109M24.14, AIM2, KLHL26,
CLEC3A, EXOC3L4, RP11-713H12.1, AC009961.2, DDX50P1, PNPLA1, DCDC1, CHRNA7, DNAAF6, PLEKHD1, SDE2, NPAP1P3, ZNF232, PRKXP1, LRG1, SPN, IL2RA, DNAJC7, CCDC28A-AS1, AUNIP, APELA, FTLP10, CRACR2A, RPH3AL, NBPF11,
LYPD5, C8orf74, GSTT4, BORCS7, GNAL, GALR1, ELAVL2, MSRB2, RP11-461G12.2, RPS6KA3, BPIFB1, MILR1, NLRP12, BDH1, B3GALT5, OTUD6A, ANKRD44, RILPL2, NIPAL1, STKLD1, IFNLR1, MT-CYB, TUBB4A, ADGRG4, DIP2A,
CARD14, AC007969.5, RPL26P19, TRIT1, DHODH, CYP4F3, MISO1, TLR10, RPL23AP21, RPL21P122, SENP8, XRN2, ZNF644, BHMT2, PRKN, ZNF829, RP11-270M14.1, IGHVII-20-3, CIMIP5, TMPRSS3, ZNG1F, MSH5, GLB1L2, H3P16, ASCC3
